# Bunyaviridae Infections

Organism: Mus musculus
Source: Rat Genome Database disease ontology annotations
Evidence codes: IMP mutant phenotype

Virus diseases caused by the BUNYAVIRIDAE.

Genes annotated directly (1):
- Stat2 (signal transducer and activator of transcription 2): exacerbates, IMP PMID:30814285

Further genes annotated to more specific terms (13):
- Cd163 (CD163 antigen)
- Ifna1 (interferon alpha 1)
- Il2ra (interleukin 2 receptor, alpha chain)
- Foxp3 (forkhead box P3)
- Irf5 (interferon regulatory factor 5)
- Il33 (interleukin 33)
- Apoc3 (apolipoprotein C-III)
- Ifng (interferon gamma)
- Alb (albumin)
- Il1rl1 (interleukin 1 receptor-like 1)
- Mki67 (antigen identified by monoclonal antibody Ki 67)
- H2-Eb1 (histocompatibility 2, class II antigen E beta)
- Itgb3 (integrin beta 3)

Identifier: DOID:9004137
Synonyms: Bunyaviridae Infection; Bunyavirus Infection; Bunyavirus Infections
Parent terms: is a RNA Virus Infections
Child terms with annotated genes: Oropouche fever (1); Crimean-Congo hemorrhagic fever (1); Hantavirus Infections (11)
